PMC6109055-41467 2018 5966 MOESM5 ESM.xlsx-Up SIRT6 1-1-Supplementary Data 2 Transcriptional Profiling Of MAPKi In BRAFV600E Melanoma Cells Upregulated Genes In SIRT6 KO
Homo sapiens, Enrichr library Rummagene signatures

Study: PMC6109055
Set type: gene sets mined from supplementary tables of open-access papers
Resource: https://rummagene.com/

Labelled up (579):
INSIG2, UGT2B10, TMEM132B, VPS37D, AMPD3, ADAMTS18, HKDC1, ITGB3, HGFAC, EFNA3, ZNF365, DDIT4L, TAGLN, BST2, TCAF2C, GPR17, SPDYE4, NKAIN2, MARVELD3, PHLDA3, ITIH2, ZNF600, AHNAK, FOSL1, GPT,
DDIT4, WDR72, ZNF160, ANGPTL3, ERVFRD-1, PIK3R6, SHROOM2, MCIDAS, CSRP2, HIVEP3, MUS81, HES5, IGFN1, LRRC3, MLLT11, CCDC158, COL12A1, KANTR, COL16A1, NUTM2A, BRME1, RASGEF1A, AJM1, TAS1R1, CIART,
ANGPTL4, SUSD2, CLDND2, PAPPA, OTUD7A, KIAA0319, MUC19, CCL20, LCP1, MORC1, GNRHR, IL1A, LRRC66, FAM156B, CNBD1, MAGEB1, PSG7, MAB21L3, PLCXD2, ANO8, CDH23, ZNF426, UNC13C, RUNX1, CBY3,
ZNF347, EFEMP2, BEND5, ESPN, PRELID3A, ADAMTS5, DQX1, OLFM1, ANGPTL8, CDH15, TRIM46, DERL3, SLC8A1, CYP2E1, EPN3, BAAT, RNF207, ATP10B, ZNF438, PIP5KL1, GTF2H2C, KRT80, CATSPER1, SH2D4B, KRT86,
CSF3R, PAWR, DYNLT4, LRRC7, GIMAP8, CACNA1E, EVI2B, CCDC183, TECTB, AK4P3, FOXO6, GALNT18, FAM174B, FTCD, NKAIN4, CFAP157, FAM13C, KCNJ9, ANTKMT, CD200, DNASE1L2, COL10A1, KIF26B, PITPNM3, SLC29A2,
TSPO2, CTXN1, TMEM45A, EGF, ID3, TRPA1, CAPN9, CLSTN2, CFAP206, SACK1F, PLA2G15, CARNS1, IGFALS, PCDHGB2, CROCC, CFAP91, IL7R, COL5A1, ZNF506, HOXA13, MMP25, B3GALNT1, NUTM2F, SLAMF7, GLT1D1,
CDH7, KYNU, ZNF395, GPR176, ZFP28, AMOT, CFD, WNT1, STC2, SLC16A3, PSG8, CEACAM21, MOG, GTF2H2, AQP9, PTPRN2, DNAH3, EHD3, ALDH1A2, CCL18, TLR4, ICOS, CFAP251, KHDC1, PSG9,
RDH14, ZNF653, TIGD3, RIBC2, TEX9, LRRN2, PAM16, RNASEH2C, P4HA1, SP140, NOTUM, CBLN3, FOXF1, ATG9B, TNFRSF10A, MYOZ2, CD28, H1-1, MAPK4, CDON, MXRA8, ZNF790, TGFBI, MYO15B, ADRB3,
SLC22A13, TMEM232, LRRC61, GPSM3, IGSF9B, MAGEC2, BNIP3, GLRX, CATSPERQ, UNC80, TMEM89, DNMT3L, TUBA3D, SIGLEC15, COL11A1, CHD5, PCDHGB6, CADPS, ACP5, PSG4, KCNJ13, ARID3A, QPRT, SLC4A10, KCNC1,
GALR2, VPS9D1, PPP1R16A, RIMKLA, CFH, ANO7, MMP8, GJC2, ENTHD1, CYP7B1, VAMP5, ACOT12, PADI1, UGT2B15, PSG1, ACTN3, TNFRSF10D, ZFPM2, TSPYL4, PCDHGA2, SLAMF9, SLC46A2, PARD6A, ZNF585A, CACNA2D2,
ZNF689, TUBA8, GJD3, DNAH12, UGT2B11, UBE2U, SLC27A6, COL20A1, ADGRF5, BAIAP3, SLC22A14, ACCSL, STAG3, BANK1, ANKRD37, KLHL38, FOXL1, HSPA4L, ID1, CEACAM7, MYH4, ADM, BTBD10, GAB3, AP5B1,
FLNB, LOXL2, NDRG1, SPOCD1, ACAP1, UGT2B4, RASGEF1B, SMPX, PTPRN, EGFL8, TTC9B, SAC3D1, SKOR1, PRDM7, KCNG4, ZSCAN18, SOSTDC1, PTPRR, CD177, IL1RAPL1, FAM156A, PRAM1, KCNK13, GRM1, HSPB2,
SYNE4, TSHR, TPD52L1, TMC3, NUDT3, PCDH1, DMBT1, MMP16, CCL3, ZNF665, DOK7, ALDH3B2, STBD1, TNFRSF10B, SP140L, ABCC9, PSTPIP1, STX19, DOK3, WTIP, MAMDC4, OBSL1, GAREM2, TSNAXIP1, SPIB,
RPP21, GTF2H2C_2, LUM, PRR22, IRF7, PSG6, PDGFD, COX20, OVCA2, WDR90, MRGPRX2, SLC2A6, TFAP2E, GPR171, SCART1, SOWAHD, SNAI3, STAMBPL1, CSMD1, COL17A1, MYH2, ARL10, WDR54, CDC42BPG, ANO5,
B4GALNT4, PLPP1, RAD9B, RAB43, ESRP2, CD34, MAGEB2, CTSD, SGK2, RBM20, ARHGDIB, DKK1, SLC12A3, GALNT9, MAP3K15, EME2, USH2A, TET1, NRGN, SRPK3, RBM11, CEACAM6, OLIG1, CCL3L3, CCN1,
SPNS2, BIRC3, KRT81, HRK, UGT2B28, PFKFB3, ARHGAP30, SLC25A45, ADGRB1, P4HA2, FBLN2, CMTM1, KCTD11, SIDT2, SLC2A1, BCL9L, PPFIA4, TBX2, CFAP68, PDK1, KIRREL3, VSIG8, CATSPERG, CBLN1, ACBD4,
GRM7, ATP2C2, MUC6, RAB15, IL11, NME9, CFAP100, FAM78B, SLCO2B1, LOXL4, UGT2B17, MVP, PPP1R13L, DNASE1, JUN, ITK, TUBA3C, LPIN3, TMOD4, B3GALT1, TXK, PRICKLE4, ZNF880, VIPR2, HUS1B,
SYNPR, ERC2, CCDC120, LYRM9, NRCAM, SEC61A2, BNIP3L, TCAF2, MYO7B, SLC34A2, IRS4, EMC6, MAGEB4, KIFC2, TRDN, ZNF469, SLC28A1, MAGIX, ZNF735, HMCN2, PAK3, ENTPD1, UNC5CL, SIPA1, NUTM2B,
ABCA3, TAS1R2, PBX4, SLC12A1, TPGS1, ZNF667, DAND5, FLNC, SPATA2L, ABHD16B, GPR55, NPEPL1, INAVA, BAIAP2L2, CCL3L1, LAT, UGT2B7, ZNF585B, FOXP3, MYH1, MPZ, PRSS53, GAB2, PLAAT3, VAV3,
DPYSL4, SHE, FUOM, LAG3, XKR9, TMSB4X, MUC20, PRELID2, STC1, ZNF486, SMIM10L1, GAB4, THBS1, RBBP8NL, OR6C1, MFAP4, ZNF679, MYH8, P4HTM, TNFRSF10C, EHD1, MYO15A, LY96, NUTM2E, GPX2,
PHYHIP, ARFGEF3, RSPH4A, PLEKHB1, GFI1, MRGPRX3, FRMD5, KIAA1217, TNFSF13, BDNF, SCN11A, RORA, OBSCN, AOX1, HBEGF, ANXA1, SLC4A9, PLOD2, FBXO43, PDC, TMEM139, ZNF722, TEC, PRDM9, CNIH3,
CEACAM5, PCDHA3, AMIGO2, ZNF493, ENKD1, CEACAM1, ANKRD1, NUDT18, ACTG2, SSBP2, RNF122, FAT3, PCDHA2, ISL1, LYPD1, RELT, ROGDI, PLPP4, NUTM2G, GNG13, SEPTIN1, ZNF605, SLC30A2, SMAD6, MYH13,
LIPI, DST, SLC38A1, VLDLR, KHDC1L, UBASH3B, MCC, NUTM2D, PFKP, TMEM184A, PSG3, CAMK2B, PDF, RP1L1, CYP1A1, RASSF7, RELL2, SYCE1L, NOX4, FMN2, CCL28, MRGPRX4, KRT17, KLC2, PCDHA11,
ENO2, PTPN6, IGSF10, AK4
